anal
Homo sapiens, Harmonizome dataset GeneRIF Biological Term Annotations

Set type: biological term
Association: gene-biological term associations from literature-supported statements describing functions of genes
Measurement: association by literature curation

Genes (24):
- BRAF (B-Raf proto-oncogene, serine/threonine kinase)
- CDKN2A (cyclin dependent kinase inhibitor 2A)
- CHI3L1 (chitinase 3 like 1)
- CRP (C-reactive protein)
- EGFR (epidermal growth factor receptor)
- ESR1 (estrogen receptor 1)
- FHIT (fragile histidine triad diadenosine triphosphatase)
- FLT1 (fms related receptor tyrosine kinase 1)
- GLI3 (GLI family zinc finger 3)
- GRPR (gastrin releasing peptide receptor)
- KIT (KIT proto-oncogene, receptor tyrosine kinase)
- KRAS (KRas proto-oncogene, GTPase)
- KRT17 (keratin 17)
- MET (MET proto-oncogene, receptor tyrosine kinase)
- MKI67 (marker of proliferation Ki-67)
- NOD2 (nucleotide binding oligomerization domain containing 2)
- PIK3CA (phosphatidylinositol-4,5-bisphosphate 3-kinase catalytic subunit alpha)
- RHOA (ras homolog family member A)
- ROCK2 (Rho associated coiled-coil containing protein kinase 2)
- SFRP2 (secreted frizzled related protein 2)
- SLC6A3 (solute carrier family 6 member 3)
- TAGAP (T cell activation RhoGTPase activating protein)
- TMEM184C (transmembrane protein 184C)
- TP53 (tumor protein p53)
